Organism: Homo sapiens
Source: DisGeNET, all sources
Class: Finding

Score 0.1 to 0.3 (38):
- BIN1 (bridging integrator 1)
- COL12A1 (collagen type XII alpha 1 chain)
- DYNC1H1 (dynein cytoplasmic 1 heavy chain 1)
- DPAGT1 (dolichyl-phosphate N-acetylglucosaminephosphotransferase 1)
- FLNC (filamin C)
- GFPT1 (glutamine--fructose-6-phosphate transaminase 1)
- KCNC3 (potassium voltage-gated channel subfamily C member 3)
- LMNA (lamin A/C)
- MT-TE (mitochondrially encoded tRNA glutamic acid)
- PEX2 (peroxisomal biogenesis factor 2)
- RYR1 (ryanodine receptor 1)
- SGCG (sarcoglycan gamma)
- STIM1 (stromal interaction molecule 1)
- TPM2 (tropomyosin 2)
- TPM3 (tropomyosin 3)
- TTN (titin)
- DYSF (dysferlin)
- TCAP (titin-cap)
- MFN2 (mitofusin 2)
- SPEG (striated muscle enriched protein kinase)
- MICU1 (mitochondrial calcium uptake 1)
- BICD2 (BICD cargo adaptor 2)
- TNPO3 (transportin 3)
- GMPPB (GDP-mannose pyrophosphorylase B)
- PNPLA2 (patatin like domain 2, triacylglycerol lipase)
- REEP1 (receptor accessory protein 1)
- FKRP (fukutin related protein)
- PYROXD1 (pyridine nucleotide-disulphide oxidoreductase domain 1)
- FBXO38 (F-box protein 38)
- MEGF10 (multiple EGF like domains 10)
- MYPN (myopalladin)
- ALG2 (ALG2 alpha-1,3/1,6-mannosyltransferase)
- ADSS1 (adenylosuccinate synthase 1)
- ALG14 (ALG14 UDP-N-acetylglucosaminyltransferase subunit)
- VMA21 (vacuolar ATPase assembly factor VMA21)
- ANO5 (anoctamin 5)
- KY (kyphoscoliosis peptidase)
- KBTBD13 (kelch repeat and BTB domain containing 13)

Disease: Difficulty running
UMLS: C0560346
